amino acid transmembrane transporter activity (GO:0015171)
Caenorhabditis elegans, WormEnrichr library Coexpression Predicted GO Molecular Function 2018

Set type: genes predicted for the term from their co-expression with genes already linked to it

Genes (90):
nep-2, pgp-3, avr-15, lin-18, mct-3, inx-16, zipt-2.1, ipp-5, trak-1, soc-2, nkb-3, F22E12.1, gbb-1, tps-1, camt-1, aat-5, sulp-7, lgc-50, pept-1, unc-43, tom-1, fard-1, fbxl-1, tax-6, pept-3,
haf-9, ncx-4, swt-1, unc-14, H10E21.5, vha-5, sma-10, saeg-1, slo-2, hif-1, seb-3, ctsa-3.1, pdfr-1, ZC190.4, unc-13, nhx-4, unc-36, pitp-1, kcc-2, unc-9, haf-4, kvs-5, abts-3, pde-4, mef-2,
fut-8, glt-1, nhx-2, mgl-2, gcp-2.1, Y70G10A.3, best-14, npr-28, Y32F6B.1, fut-1, egl-15, cest-26, F21D12.3, pcp-1, tpa-1, inx-15, pbo-4, mct-4, nhx-8, dlk-1, pcp-3, kin-29, Y32F6A.4, R07E3.1, plc-1,
ace-2, egl-44, hmit-1.3, gpcp-1, B0303.11, bar-1, mrp-1, sesn-1, vha-16, mca-2, kin-2, got-1.2, pef-1, cpz-2, klp-4
